PD156563
Homo sapiens, Probes & Drugs

Targets (17):
- HTR1A (5-hydroxytryptamine receptor 1A): biochemical pActivity 6.0
- HTR1B (5-hydroxytryptamine receptor 1B): biochemical pActivity 6.0
- HTR1D (5-hydroxytryptamine receptor 1D): biochemical pActivity 6.0
- HTR1E (5-hydroxytryptamine receptor 1E): biochemical pActivity 6.0
- HTR1F (5-hydroxytryptamine receptor 1F): biochemical pActivity 6.0
- HTR2A (5-hydroxytryptamine receptor 2A): biochemical pActivity 6.0
- HTR2B (5-hydroxytryptamine receptor 2B): biochemical pActivity 6.0
- HTR2C (5-hydroxytryptamine receptor 2C): biochemical pActivity 6.0
- HTR3A (5-hydroxytryptamine receptor 3A): biochemical pActivity 6.0
- HTR3B (5-hydroxytryptamine receptor 3B): biochemical pActivity 6.0
- HTR3C (5-hydroxytryptamine receptor 3C): biochemical pActivity 6.0
- HTR3D (5-hydroxytryptamine receptor 3D): biochemical pActivity 6.0
- HTR3E (5-hydroxytryptamine receptor 3E): biochemical pActivity 6.0
- HTR4 (5-hydroxytryptamine receptor 4): biochemical pActivity 6.0
- HTR5A (5-hydroxytryptamine receptor 5A): biochemical pActivity 6.0
- HTR6 (5-hydroxytryptamine receptor 6): biochemical pActivity 6.0
- HTR7 (5-hydroxytryptamine receptor 7): biochemical pActivity 6.0
